Gene list: MP_INCREASED_UTERUS_WEIGHT
Species: Mus musculus
Database: MSigDB 2026.2.Mm, Mammalian Phenotype Ontology
Description: increase in the weight of the female organ of gestation
Exact source: MP:0004904

Members (12):
- Chst10 (carbohydrate sulfotransferase 10)
- Chst8 (carbohydrate sulfotransferase 8)
- Epha1 (Eph receptor A1)
- Errfi1 (ERBB receptor feedback inhibitor 1)
- Esr1 (estrogen receptor 1 (alpha))
- Fshr (follicle stimulating hormone receptor)
- Ghr (growth hormone receptor)
- Inha (inhibin alpha)
- Mir505 (microRNA 505)
- Nr5a2 (nuclear receptor subfamily 5, group A, member 2)
- Phb2 (prohibitin 2)
- Timp1 (tissue inhibitor of metalloproteinase 1)
